Organism: Macaca mulatta
Source: Gene Ontology annotations
Aspect: molecular function
Evidence codes: IEA electronic annotation

Genes annotated directly (1):
- NUDT5 (nudix hydrolase 5): enables, IEA

GO term: ADP-sugar pyrophosphatase activity
Catalysis of the reaction: ADP-sugar + H2O = AMP + alpha-D-aldose 1-phosphate.
Identifier: GO:0019144
Synonyms: ADP-sugar diphosphatase activity
Parent terms: is a pyrophosphatase activity
